microRNA set: PTPN12
Species: Homo sapiens
Database: miEAA, miRTarBase mature

microRNAs (12):
hsa-miR-124-3p hsa-miR-194-5p hsa-miR-200b-3p hsa-miR-3156-3p hsa-miR-375-3p hsa-miR-4301 hsa-miR-4666a-5p hsa-miR-494-3p hsa-miR-576-5p hsa-miR-599 hsa-miR-607 hsa-miR-6740-3p
